Relations of Homo sapiens XBP1 in MSigDB transcription factor motif sets, through Pathway Commons

XBP1 controls expression of ABTB2; ADCYAP1; APLN; ARFGAP3; ARL1; ARMCX2; ARMCX3; ASXL2; BCL11B; CADPS; CASK; CCND1; CDC42; CITED1; CLSTN3; DENND5A; DHDDS; DNAJB4; DNM3; DUSP7; E2F3; ELAVL2; ELF1; EML1; EPB41.
XBP1 controls expression of EPC1; FKBP14 [PMID 16539657]; FOXRED1; GALE; GARS1; GLA; GLRA2; GOSR2 [PMID 16539657]; GPR3; GRIA3; GTF2A1; GYS1; HBP1; HCRTR2; HID1; HMBOX1; HNRNPH2; HOXA11; HOXA3; HOXB5; HOXB7; IL10; IL1RAPL1; INTS9; IRS4.
XBP1 controls expression of ITCH; JADE1; KDELR1; KIF12; KISS1; KRTCAP2; KTN1; LHX5; LMBRD1; LRRC59; MAGEL2; MANF; MAP3K13; MGAT2; MMP14; MOGS; MORF4L2; MRPS18B; NEUROD2; NKX2-2; NMNAT2; NPAS2; OSBP; PAX1; PCYT1B.
XBP1 controls expression of PDIA4; PIM1; PLEKHF1; PPP1R10; PPP2R3A; PRDX4; PRELID1; PRRX1; PTCHD1; PURA; QRICH1; RAB1A; RAB24; RAB25; RBM26; RBM39; RBP5; REEP3; RFTN2; RGS1; RHEBL1; RPL36AL; RPRD2; RUVBL2; SEC24D.
XBP1 controls expression of SEC61A1; SEMA3B; SHOC1; SIK2; SKIDA1; SLC30A5; SND1; SNTB2; SOX21; SP1; SRP68; SRPRA [PMID 16539657]; SRSF1; SRSF5; STAT3; SULF1; SYT3; TCF4; TM9SF1; TMEM125; TP53INP2; TRIB2; TRIM46; TRIM55; TRPC4AP.
XBP1 controls expression of TSPAN7; TYRO3; UBE2B; USO1; WFIKKN2; XPNPEP1; YIPF5; ZBTB47.
XBP1 has its expression controlled by E4F1; PAX3; REPIN1.